cation channel complex
Homo sapiens, miEAA, miRPathDB GO Cellular component mature

microRNAs (2):
hsa-miR-133a-3p, hsa-miR-8088
